# Glomus cells

Organism: Mus musculus
Source: PanglaoDB

Canonical markers (28):
Abcc8, Asic1, Asic3, Cald1, Cbs, Col4a1, Cox4i2, Coxfa4l2, Cth, Drd2, Epas1, Gap43, Gfra1, Gfra2, Gja1, Hmox2, Il1r1, Il6st, Kcnj11, Kcnj8, Kcnk3, Kcnk9, Mmp9, Nos1, Phox2b,
Th, Tnfrsf1a, Vim
